Organism: Homo sapiens
Source: ChEA3 tissue library, muscle
Content: genes co-expressed with the factor in samples of this tissue

Co-expressed genes (300):
SPINK4, CLDN3, MUC4, MUC12, MUC2, MUC5B, CEACAM5, IGKV1-9, ATOH1, B3GNT3, FCGBP, IGHA2, IGHA1, AC069513.1, EPS8L3, CEACAM6, GPR15, NXPE4, JCHAIN, TSPAN1, OLFM4, ADAMDEC1, CH17-224D4.2, RP11-172C16.4, IGHJ5,
GPR15LG, IGHJ4, AGR2, MUC5AC, IGLC2, IGHV1-69-2, CTD-2007N20.1, IGKC, KRT20, FAM3D, QTRT1P1, CH17-60O17.5, AC098826.5, TMPRSS2, MUC17, RETNLB, IGHV3-21, IGHV1-18, PIGR, AC233755.1, NXPE1, EHF, IGKV3-20, B3GNT6, CLCA1,
MUC13, B3GALT5, LEFTY1, EPCAM, TRIM15, IGHV3-7, IGHJ3P, TFF3, SCNN1B, CEACAM7, CBLC, CFTR, IGKV3-11, HNF4A, IGKV1-5, LGALS4, ST6GALNAC1, IGKV3-15, IGKV1-6, SLC26A3, IGLV3-1, IGHV1OR15-4, RP11-361C13.1, IGHV4-39, SACK1E,
CAPN13, SLC44A4, CEACAM1, AC000111.4, TRIM40, CDH17, LRRC31, AGR3, IGLV2-14, REG4, IGLV2-8, IGHV4-59, ZG16, GUCA2A, IGKV1D-39, SLC6A7, IGHV3-72, B3GNT7, POF1B, IGHV3-23, IGHV3-48, TFCP2L1, CLRN3, C9orf152, ISX,
CA1, IGLC3, AIFM3, ESRP1, IGHV1-69, MUC3A, IGKV1-12, IGHV3-15, CDHR1, IGLV2-11, BNIP3P4, GPA33, TMIGD1, CLDN7, FXYD3, IGHV3-11, MS4A12, IGKV1-17, ELF3, CLDN8, ATP2C2, PHGR1, NHERF4, IGHV4-61, TOX3,
CAPN8, IGHV4-34, GPX2, PRR15L, FAM177B, LA16C-13E4.3, MS4A1, IGKV1-33, PLS1, PLAC8, RP11-747H7.1, CAPN9, IGHG4, LCN2, IGHV1-2, INSL5, FUT3, IGLV7-43, IGHV4-28, IGKV4-1, AOC1, VIL1, AMN, NOX1, RP11-203L2.3,
ERN2, IGHJ2, ANO7, IGLV1-47, TRIM31, IGKJ4, MISP, VSIG2, IGLV1-40, TC2N, LRATD1, IGLC1, DQX1, NDUFS5P1, IGHV5-51, IGHV1-46, ST14, BEST2, IGKJ5, PLA2G2A, IGHV6-1, SLC17A4, IGHV4-55, ENTPD8, MST1R,
IGHV3-33, AC000111.5, IGHJ3, RP11-460N11.2, CDCA4P2, DUOX2, PNLIPRP2, RNF43, FABP1, CGN, NR1I2, IGHM, TJP3, IGKV1-27, TFF1, IGHV3-6, PDE9A, MYO1A, CTD-2165H16.3, IGKV1-16, MRPS36P2, IGLL5, CLCA4, IGKV2D-40, IGHV3-19,
IGKV2D-28, IGKV2-28, ANO9, IGKV2-24, IGKV3D-20, OR6M2P, IGKV3-7, GCNT3, HNF4G, TRPM6, SLC26A2, DENND1C, IGLV6-57, AC136616.2, ARL14, IGHV4-4, BNIP3P3, TMEM225, IGHV3-74, IGHV3OR16-9, MAP7, S100P, INAVA, TNFRSF11A, AC141272.1,
CDH1, ATP2A3, MOGAT2, HEPACAM2, FRYL, PCK1, MYO5B, OTULINL, FA2H, SNRPEP10, IGKV2-30, IGHV3-62, MYB, GAL3ST2, CPN1, OVOL2, SCNN1A, RFX6, NUTF2P3, ADAD1P2, CR2, RAB25, TMEM45B, CH17-224D4.1, IGHV3-63,
RAD17P1, IGHV3-49, CRYBG2, SGPP2, IGHV3-20, ABO, CDHR2, CTC-461H2.2, IGKV1D-8, A1CF, RGS1, NR6A1, IGHV3OR16-8, LRRC37A4P, SERINC5, GRIN1, RP11-753E22.3, TPD52, IGHV7-34-1, SLC30A10, ONECUT1, BTNL3, FZD5, GPRC5A, GUCA2B,
IHH, GALNT3, VIP, GCSAM, RP11-314N13.10, ADAM28, LPAR5, FOXA3, TMPRSS4, ESRP2, SATB2, HNRNPA1P17, ARHGEF38, OR2A7, PGCKA1, SHROOM3, PIM2, SDCBP2, IGLV7-46, PTPRH, S100A14, SLCO2A1, IGHV3-43, SH3BGRL2, ACSL5

Transcription factor: FOXA2 (forkhead box A2)
